PLT1 (AT3G20840)
Arabidopsis thaliana, AGRIS AtRegNet

Confirmed direct targets, PMID 25533953 (1):
AT4G28370
